translation-2 iModulon
Sulfolobus acidocaldarius DSM 639, iModulonDB, dataset modulome

Category: Other Functional
Method: independent component analysis of an RNA expression compendium
Expression variance explained: 1.09%

Member genes:
- Saci_0007 (SACI_RS11965): hypothetical protein
- Saci_0014 (SACI_RS00065): hypothetical protein [Function unknown]
- clsN (SACI_RS00205): Coalesin
- rad50 (SACI_RS00230): DNA double-strand break repair Rad50 ATPase (AAA family ATPase) [Replication, recombination and repair]
- mre11 (SACI_RS00235): exonuclease SbcCD subunit D, mre11 repair nuclease [Replication, recombination and repair]
- rimI (SACI_RS00335): ribosomal protein S18-alanine N-acetyltransferase [Energy production and conversion]
- dnaG (SACI_RS00345): DNA primase DnaG [Replication, recombination and repair]
- tyrS (SACI_RS00350): tyrosine--tRNA ligase [Translation, ribosomal structure and biogenesis]
- rpl18e (SACI_RS00390): 50S ribosomal protein L18e [Translation, ribosomal structure and biogenesis]
- rpl13 (SACI_RS00395): 50S ribosomal protein L13 [Translation, ribosomal structure and biogenesis]
- korA (SACI_RS01010): 2-oxoacid:acceptor oxidoreductase subunit alpha [Energy production and conversion]
- Saci_0251 (SACI_RS01225): hypothetical protein
- fixA (SACI_RS01415): electron transfer flavoprotein subunit beta/FixA family protein [Energy production and conversion]
- fixB_1 (SACI_RS01420): electron transfer flavoprotein subunit alpha/FixB family protein [Energy production and conversion]
- Saci_0292 (SACI_RS01425): FAD-dependent oxidoreductase [Energy production and conversion]
- Saci_0301 (SACI_RS01470): DUF981 domain-containing protein [Function unknown]
- Saci_0384 (SACI_RS01880): DUF2203 domain-containing protein [Function unknown]
- ruvB_1 (SACI_RS02630): RuvB-like helicase [Transcription]
- rpl18 (SACI_RS02745): 50S ribosomal protein L18 [Translation, ribosomal structure and biogenesis]
- rpl19e (SACI_RS02750): 50S ribosomal protein L19e [Translation, ribosomal structure and biogenesis]
- rpl32e (SACI_RS02755): 50S ribosomal protein L32e [Translation, ribosomal structure and biogenesis]
- rpl6 (SACI_RS02760): 50S ribosomal protein L6 [Translation, ribosomal structure and biogenesis]
- rps8 (SACI_RS02765): 30S ribosomal protein S8 [Translation, ribosomal structure and biogenesis]
- rpl5 (SACI_RS02770): 50S ribosomal protein L5 [Translation, ribosomal structure and biogenesis]
- rps4e (SACI_RS02775): 30S ribosomal protein S4e [Translation, ribosomal structure and biogenesis]
- Saci_0589 (SACI_RS02795): ribonuclease P protein subunit [Translation, ribosomal structure and biogenesis]
- rpl29 (SACI_RS02800): 50S ribosomal protein L29 [Translation, ribosomal structure and biogenesis]
- rps3 (SACI_RS02805): 30S ribosomal protein S3 [Translation, ribosomal structure and biogenesis]
- rpl22 (SACI_RS02810): 50S ribosomal protein L22 [Translation, ribosomal structure and biogenesis]
- rps19 (SACI_RS02815): 30S ribosomal protein S19 [Translation, ribosomal structure and biogenesis]
- rpl2 (SACI_RS02820): 50S ribosomal protein L2 [Translation, ribosomal structure and biogenesis]
- Saci_0598 (SACI_RS02840): hypothetical protein [Function unknown]
- ileS (SACI_RS02845): isoleucine--tRNA ligase [Translation, ribosomal structure and biogenesis]
- yjjG (SACI_RS02860): HAD family hydrolase [Function unknown]
- fusA (SACI_RS02865): elongation factor EF-2 [Translation, ribosomal structure and biogenesis]
- Saci_0612 (SACI_RS02910): ribosome assembly factor SBDS [Translation, ribosomal structure and biogenesis]
- aCPSF1 (SACI_RS03040): beta-CASP ribonuclease aCPSF1 [Function unknown]
- ahcY (SACI_RS03075): adenosylhomocysteinase [Coenzyme transport and metabolism]
- Saci_0653 (SACI_RS03110): tRNA methyltransferase [Translation, ribosomal structure and biogenesis]
- hisS (SACI_RS03160): histidine--tRNA ligase [Translation, ribosomal structure and biogenesis]
- thsB (SACI_RS03175): thermosome subunit beta [Post-translational modification, protein turnover,and chaperones]
- rps12 (SACI_RS03270): 30S ribosomal protein S12 [Translation, ribosomal structure and biogenesis]
- nusA (SACI_RS03275): NusA-like transcription termination signal-binding factor [Transcription]
- rpoA2 (SACI_RS03285): DNA-directed RNA polymerase subunit A'' [Transcription]
- rpoA1 (SACI_RS03290): DNA-directed RNA polymerase subunit A' [Transcription]
- rpoB (SACI_RS03295): DNA-directed RNA polymerase subunit B [Transcription]
- rpl24e (SACI_RS03315): 50S ribosomal protein L24e [Translation, ribosomal structure and biogenesis]
- moaA_2 (SACI_RS03345): radical SAM protein [Function unknown]
- purA (SACI_RS03375): adenylosuccinate synthetase [Nucleotide transport and metabolism]
- Saci_0710 (SACI_RS03380): NAD(P)/FAD-dependent oxidoreductase [Function unknown]
- SACI_RS03460: hypothetical protein
- lysJ (SACI_RS03610): [LysW]-aminoadipate semialdehyde/glutamate semialdehyde transaminase [Amino acid transport and metabolism]
- Saci_0759 (SACI_RS03630): hypothetical protein [Translation, ribosomal structure and biogenesis]
- SACI_RS03640: hypothetical protein
- Saci_0774 (SACI_RS03705): hypothetical protein
- hemA (SACI_RS03720): glutamyl-tRNA reductase [Coenzyme transport and metabolism]
- hemB (SACI_RS03725): porphobilinogen synthase [Coenzyme transport and metabolism]
- hemL (SACI_RS03730): glutamate-1-semialdehyde 2,1-aminomutase [Coenzyme transport and metabolism]
- hemC (SACI_RS03735): hydroxymethylbilane synthase [Coenzyme transport and metabolism]
- Saci_0794 (SACI_RS03800): hypothetical protein
- mat (SACI_RS03820): Archaeal S-adenosylmethionine synthetase [Coenzyme transport and metabolism]
- Saci_0823 (SACI_RS03940): hypothetical protein
- metE_1 (SACI_RS03960): 5-methyltetrahydropteroyltriglutamate--homocysteine methyltransferase [Amino acid transport and metabolism]
- apgM (SACI_RS04010): 2,3-bisphosphoglycerate-independent phosphoglycerate mutase [Carbohydrate transport and metabolism]
- sav (SACI_RS04015): CDC48 family AAA ATPase, Protein SAV [Post-translational modification, protein turnover,and chaperones]
- tuf_2 (SACI_RS04395): 50S ribosome-binding GTPase [Translation, ribosomal structure and biogenesis]
- sHSP-1 (SACI_RS04405): Hsp20/alpha crystallin family protein [Post-translational modification, protein turnover,and chaperones]
- Saci_0977 (SACI_RS04670): VWA domain-containing protein [Function unknown]
- sdhB (SACI_RS11830): Succinate dehydrogenase subunit B/fumarate reductase iron-sulfur subunit [Energy production and conversion]
- Saci_1038 (SACI_RS04960): ABC transporter substrate-binding protein [Amino acid transport and metabolism]
- Saci_1091 (SACI_RS05200): DUF202 domain-containing protein [Function unknown]
- SACI_RS05455: hypothetical protein [Energy production and conversion]
- Saci_1156 (SACI_RS05505): hypothetical protein
- arnS (SACI_RS05630): Serine/threonine-protein kinase ArnS [Transcription]
- thsY (SACI_RS05735): thermosome subunit gamma (TCP-1/cpn60 chaperonin family) [Post-translational modification, protein turnover,and chaperones]
- arnB (SACI_RS05770): VWA domain-containing protein [Signal transduction mechanisms]
- sucC (SACI_RS06040): succinate--CoA ligase subunit beta [Energy production and conversion]
- Saci_1309 (SACI_RS06260): pseudouridylate synthase [Translation, ribosomal structure and biogenesis]
- srp54 (SACI_RS06265): Signal recognition particle 54 kDa protein [Intracellular trafficking, secretion, and vesicular transport]
- dys (SACI_RS06285): deoxyhypusine synthase [Coenzyme transport and metabolism]
- rtcB (SACI_RS06290): RtcB family protein [Replication, recombination and repair]
- rgy_3 (SACI_RS06310): reverse gyrase, topR-2 homolog [Replication, recombination and repair]
- Saci_1339 (SACI_RS06400): hypothetical protein [Cell cycle control, cell division, chromosome partitioning]
- tfb2 (SACI_RS06410): transcription initiation factor IIB family protein [Transcription]
- Saci_1345 (SACI_RS06430): DUF61 family protein [Function unknown]
- gatE (SACI_RS06455): Glu-tRNA(Gln) amidotransferase subunit GatE [Translation, ribosomal structure and biogenesis]
- pgk (SACI_RS06480): phosphoglycerate kinase [Carbohydrate transport and metabolism]
- sgaA (SACI_RS06550): serine-glyoxylate aminotransferase [Amino acid transport and metabolism]
- cdvC (SACI_RS06565): ATP-binding cell division protein CdvC (Vps4 family) [Cell cycle control, cell division, chromosome partitioning]
- cdvB (SACI_RS06570): cell division protein CdvB (Vps2 family, ESCRT-III homolog) [Cell cycle control, cell division, chromosome partitioning]
- cdvA (SACI_RS06575): cell division protein CdvA (coiled-coil protein)
- gcvT (SACI_RS06615): glycine cleavage system aminomethyltransferase GcvT [Amino acid transport and metabolism]
- adhT_4 (SACI_RS06665): alcohol dehydrogenase catalytic domain-containing protein [Energy production and conversion]
- argS (SACI_RS06675): arginine--tRNA ligase [Translation, ribosomal structure and biogenesis]
- thrA (SACI_RS06755): aspartate kinase [Amino acid transport and metabolism]
- Saci_1434 (SACI_RS11925): hypothetical protein
- rpl10 (SACI_RS06955): 50S ribosomal protein L10 [Translation, ribosomal structure and biogenesis]
- rpl1 (SACI_RS06960): 50S ribosomal protein L1 [Translation, ribosomal structure and biogenesis]
- rpl11 (SACI_RS06965): 50S ribosomal protein L11 [Translation, ribosomal structure and biogenesis]
- ftsY (SACI_RS06980): signal recognition particle-docking protein FtsY [Intracellular trafficking, secretion, and vesicular transport]
- eif6 (SACI_RS06995): translation initiation factor IF-6 [Translation, ribosomal structure and biogenesis]
- rpl31e (SACI_RS07000): 50S ribosomal protein L31e [Translation, ribosomal structure and biogenesis]
- Saci_1468 (SACI_RS07010): DNA-binding protein [Function unknown]
- glnA (SACI_RS07075): type I glutamate--ammonia ligase [Amino acid transport and metabolism]
- menH (SACI_RS07200): alpha/beta hydrolase [Function unknown]
- pheT (SACI_RS07205): phenylalanine--tRNA ligase subunit beta [Translation, ribosomal structure and biogenesis]
- pheS (SACI_RS07210): phenylalanine--tRNA ligase subunit alpha [Translation, ribosomal structure and biogenesis]
- gltX (SACI_RS07250): glutamate--tRNA ligase [Translation, ribosomal structure and biogenesis]
- Saci_1538 (SACI_RS07330): DUF2286 domain-containing protein [Function unknown]
- Saci_1539 (SACI_RS07335): 50S ribosomal protein L11 methyltransferase [Secondary metabolites biosynthesis, transport, and catabolism]
- Saci_1540 (SACI_RS07340): hypothetical protein
- atpE (SACI_RS07370): V-type ATP synthase subunit E [Energy production and conversion]
- atpA (SACI_RS07375): V-type ATP synthase subunit A [Energy production and conversion]
- atpB (SACI_RS07380): V-type ATP synthase subunit B [Energy production and conversion]
- atpD (SACI_RS07385): V-type ATP synthase subunit D [Energy production and conversion]
- Saci_1562 (SACI_RS07445): magnesium-dependent phosphatase-1 [Function unknown]
- speH_2 (SACI_RS07475): adenosylmethionine decarboxylase [Amino acid transport and metabolism]
- hisH (SACI_RS07540): imidazole glycerol phosphate synthase subunit HisH [Amino acid transport and metabolism]
- pyrD (SACI_RS07595): dihydroorotate dehydrogenase B (NAD(+)), catalytic subunit [Nucleotide transport and metabolism]
- pyrC (SACI_RS07600): dihydroorotase [Nucleotide transport and metabolism]
- Saci_1594 (SACI_RS07605): hypothetical protein [Energy production and conversion]
- pyrI (SACI_RS07610): aspartate carbamoyltransferase regulatory subunit [Nucleotide transport and metabolism]
- purD (SACI_RS07700): phosphoribosylamine--glycine ligase [Nucleotide transport and metabolism]
- purM (SACI_RS07705): phosphoribosylformylglycinamidine cyclo-ligase [Nucleotide transport and metabolism]
- argG (SACI_RS07720): argininosuccinate synthase [Amino acid transport and metabolism]
- carB (SACI_RS07735): carbamoyl-phosphate synthase (glutamine-hydrolyzing) large subunit [Nucleotide transport and metabolism]
- Saci_1650 (SACI_RS07870): hypothetical protein
- Saci_1662 (SACI_RS07930): MMPL family transporter [Replication, recombination and repair]
- Saci_1668 (SACI_RS07960): predicted periplasmic solute-binding protein
- adeQ (SACI_RS08125): Xanthine/uracil/vitamin C permease of the AzgA family, NCS2 family permease [Nucleotide transport and metabolism]
- Saci_1753 (SACI_RS08380): hypothetical protein
- Saci_1804 (SACI_RS08640): DUF2173 family protein [Function unknown]
- Saci_1867 (SACI_RS08975): hypothetical protein
- SACI_RS09280: hypothetical protein
- Saci_2043 (SACI_RS09880): hypothetical protein [Defense mechanisms]
- Saci_2067 (SACI_RS09995): hemerythrin domain-containing protein [Function unknown]
- Saci_2077 (SACI_RS10040): hypothetical protein
- smc_2 (SACI_RS10245): hypothetical protein [Signal transduction mechanisms]
- Saci_2135 (SACI_RS10325): DNA repair ATPase
- Saci_2215 (SACI_RS10710): hypothetical protein
- Saci_2240 (SACI_RS10830): flavin reductase family protein [Function unknown]
- Saci_2277 (SACI_RS11015): peptidase S53 [Post-translational modification, protein turnover,and chaperones]
- gltB_2 (SACI_RS11235): glutamate synthase (nitrogen uptake) [Amino acid transport and metabolism]
- slaB (SACI_RS11385): S-layer protein B
- slaA (SACI_RS11390): S-layer protein A
- icd (SACI_RS11485): isocitrate / homoisocitrate dual function dehydrogenase (NADP-dependent), experimentally verified [Energy production and conversion]
